# WP_MIR_517_RELATIONSHIP_WITH_ARCN1_AND_USP1

Organism: Homo sapiens
Source: MSigDB 2026.2.Hs, WikiPathways

miR 517 relationship with ARCN1 and USP1

Members (5):
ARCN1, CDKN1A, ID1, ID2, USP1

Exact source: WP3596
